PLC-like phosphodiesterase, TIM beta/alpha-barrel domain
Homo sapiens, Harmonizome dataset InterPro Predicted Protein Domain Annotations

Link: https://www.ebi.ac.uk/interpro/entry/IPR017946
Set type: protein domain
Association: protein-protein domain associations by sequence similarity to domain signatures
Measurement: association by computational motif search

Genes (25):
- PLCB1 (phospholipase C beta 1)
- PLCB4 (phospholipase C beta 4)
- PLCXD2 (phosphatidylinositol specific phospholipase C X domain containing 2)
- PLCE1 (phospholipase C epsilon 1)
- GDPD2 (glycerophosphodiester phosphodiesterase domain containing 2)
- PLCD3 (phospholipase C delta 3)
- PLCH2 (phospholipase C eta 2)
- PLCH1 (phospholipase C eta 1)
- PLCG1 (phospholipase C gamma 1)
- GDPD1 (glycerophosphodiester phosphodiesterase domain containing 1)
- GDPD3 (glycerophosphodiester phosphodiesterase domain containing 3)
- PLCZ1 (phospholipase C zeta 1)
- PLCD1 (phospholipase C delta 1)
- GDPD4 (glycerophosphodiester phosphodiesterase domain containing 4)
- PLCG2 (phospholipase C gamma 2)
- PLCB2 (phospholipase C beta 2)
- PLCXD1 (phosphatidylinositol specific phospholipase C X domain containing 1)
- GDPD5 (glycerophosphodiester phosphodiesterase domain containing 5)
- PLCD4 (phospholipase C delta 4)
- PLCL1 (phospholipase C like 1 (inactive))
- PLCB3 (phospholipase C beta 3)
- GPCPD1 (glycerophosphocholine phosphodiesterase 1)
- PLCXD3 (phosphatidylinositol specific phospholipase C X domain containing 3)
- GDE1 (glycerophosphodiester phosphodiesterase 1)
- PLCL2 (phospholipase C like 2)
